# KRTAP3-2

Organism: Homo sapiens
Source: Harmonizome dataset Pathway Commons Protein-Protein Interactions
Set type: interacting protein
Association: protein-protein associations from low-throughput or high-throughput protein-protein interaction data
Measurement: association by data aggregation

keratin associated protein 3-2. This protein is a member of the keratin-associated protein (KAP) family. The KAP proteins form a matrix of keratin intermediate filaments which contribute to the structure of hair fibers. KAP family members appear to have unique, family-specific amino- and carboxyl-terminal regions and are subdivided into three multi-gene families according to amino acid composition: the high sulfur, the ultrahigh sulfur, and the high tyrosine/glycine KAPs. This protein is a member of the high sulfur KAP family and the gene is localized to a cluster of KAPs at 17q12-q21. [provided by RefSeq, Jul 2008] (NCBI Entrez Gene Database, 83897)

Genes (3):
HOXA1 KRTAP4-12 TRIP13

Link: http://www.ncbi.nlm.nih.gov/gene/83897
